Gene set: Sphingosine 1-phosphate
Species: Homo sapiens
Database: Harmonizome dataset MW Enzyme Metabolite Associations
Description: A phosphosphingolipid that consists of sphingosine having a phospho group attached at position 1 (Chemical Entities of Biological Interest Ontology, CHEBI_37550)
Link: https://www.kegg.jp/entry/C06124
Set type: metabolite
Association: protein-metabolite associations from low-throughput or high-throughput metabolomics studies
Measurement: association by data aggregation

Genes (8):
PLPP1 PLPP2 PLPP3 SGPL1 SGPP1 SGPP2 SPHK1 SPHK2
